Organism: Drosophila melanogaster
Source: Alliance of Genome Resources curated wild-type expression

Genes expressed here (30):
- Obp57c (Odorant-binding protein 57c): (adult stage, in situ reporter) PMID:11729153
- Xbp1 (X box binding protein-1): (adult stage, RNA in situ) PMID:22427741
- nrm (neuromusculin): (adult stage, in situ reporter) PMID:8398154
- Obp57b (Odorant-binding protein 57b): (adult stage, in situ reporter) PMID:11729153
- acj6 (abnormal chemosensory jump 6): (adult stage, immunohistochemistry) PMID:22427741
- ChAT (Choline acetyltransferase): (adult stage, in situ reporter) PMID:8586966
- Obp57a (Odorant-binding protein 57a): (adult stage, in situ reporter) PMID:11729153
- Obp56e (Odorant-binding protein 56e): (adult stage, in situ reporter) PMID:11729153
- Obp19d (Odorant-binding protein 19d): (adult stage, in situ reporter) PMID:11729153
- lush (lush): (adult stage, in situ reporter) PMID:11729153
- Vha55 (Vacuolar H[+]-ATPase 55kD subunit): (adult stage, in situ reporter) PMID:8940044
- Eip93F (Ecdysone-induced protein 93F): (adult stage, RNA in situ) PMID:22427741
- zf30C (zinc finger protein 30C): (adult stage, RNA in situ) PMID:22427741
- krz (kurtz): (embryonic stage 17, northern) PMID:10880488
- Obp56c (Odorant-binding protein 56c): (adult stage, in situ reporter) PMID:11729153
- sd (scalloped): (larval stage, in situ reporter) PMID:1547938; (larval stage, transcript expression) PMID:1547938
- Obp83b (Odorant-binding protein 83b): (adult stage, in situ reporter) PMID:11729153
- Fer1 (48 related 1): (adult stage, RNA in situ) PMID:22427741
- Obp69a (Odorant-binding protein 69a): (adult stage, in situ reporter) PMID:11729153
- sNPF (short neuropeptide F precursor): (embryonic stage 17, RNA in situ) PMID:15385546
- alka (alkaliphile): (adult stage, in situ reporter) PMID:36941450
- onecut (onecut): (adult stage, RNA in situ) PMID:22427741
- 18w (18 wheeler): (embryonic stage 16, northern) PMID:7848870; (embryonic stage 16, in situ reporter) PMID:7848870
- Obp83a (Odorant-binding protein 83a): (adult stage, in situ reporter) PMID:11729153
- Obp28a (Odorant-binding protein 28a): (adult stage, in situ reporter) PMID:11729153
- Obp56d (Odorant-binding protein 56d): (adult stage, in situ reporter) PMID:11729153
- Obp84a (Odorant-binding protein 84a): (adult stage, in situ reporter) PMID:11729153
- Obp99b (Odorant-binding protein 99b): (adult stage, in situ reporter) PMID:11729153
- Fas1 (Fasciclin 1): (embryonic stage 15, immunohistochemistry) PMID:3370670; (embryonic stage 16, immunohistochemistry) PMID:3370670; 1 more
- Ir84a (Ionotropic receptor 84a): (adult stage, RNA in situ) PMID:21964331

Further genes annotated to more specific terms (187):
a10, a5, al, Alh, alpha-Catr, Amt, aos, AOX3, Arr2, ase, ato, ATP8B, Atpalpha, BicD, Bili, Bmcp, bru3, brv1, bsk, CAP, cato, Cep164, Cep89, CG10064, CG11883,
CG12869, CG13043, CG13133, CG13318, CG13643, CG14253, CG14868, CG14968, CG15544, CG17572, CG18135, CG31036, CG32137, CG32373, CG3257, CG3618, CG3961, CG4133, CG42663, CG42749, CG45263, CG6569, CG6847, CG7381, CG8086,
CG8726, CG9395, chn, ChT, cpo, Cpr65Ec, ct, Cyp6a13, DCX-EMAP, Dhc93AB, Dll, Dnaaf3, Dnaaf4, dnd, dsx, E(spl)m2-BFM, Eaat2, elav, ems, EndoB, Ets65A, eyg, eys, Fatp2, Flo1,
for, fru, Galphaq, Gbeta76C, Gdi, Glut1, Gr21a, Gr2a, Gr63a, GstD8, hebe, Hs3st-A, iav, IFT46, in, Ir21a, Ir25a, Ir31a, Ir40a, Ir64a, Ir68a, Ir75a, Ir75b, Ir75c, Ir75d,
Ir76a, Ir76b, Ir8a, Ir92a, Ir93a, Itpr, kat-60L1, kraken, ktub, Kua, lz, mir-263b, nan, neur, nompC, nrv2, nSyb, nudC, nw, Obp19a, Obp19c, Obp56b, Obp56g, Obp56h, Obp59a,
Obp99a, Or10a, Or19a, Or19b, Or22a, Or22b, Or23a, Or33c, Or35a, Or42b, Or43a, Or43b, Or47a, Or47b, Or49a, Or49b, Or56a, Or59b, Or65a, Or67a, Or67b, Or67c, Or67d, Or69a, Or74a,
Or82a, Or83c, Or85a, Or85b, Or88a, Or92a, Or98a, Orco, Os-C, Osi8, ppk10, ppk13, pros, qtc, Rab3, rau, Ret, Rh3, Rh6, Rop, scrib, sens, Sgsh, shg, spas,
ss, sv, toe, trpl, twy, Ubr3, unc-4, VhaAC45RP, Wdr92, wtrw, Yp1, yuri

Structure: antennal sense organ
Any sense organ (FBbt:00005155) that is part of some antennal segment (FBbt:00000009).
Identifier: FBbt:00005806
Synonyms: antennal sensillum
Parent terms: is a sense organ; part of antennal segment
Child terms with annotated genes: larval antennal segment sense organ (12); embryonic antennal sense organ (88); adult antennal sense organ (108)
